GO0046470 phosphatidylcholine metabolic process
Homo sapiens, miEAA, miRWalk GO mature

microRNAs (21):
hsa-miR-98-5p, hsa-miR-212-3p, hsa-miR-335-5p, hsa-miR-195-5p, hsa-miR-331-3p, hsa-miR-92a-3p, hsa-miR-19a-3p, hsa-miR-122-5p, hsa-miR-125a-5p, hsa-miR-199a-5p, hsa-miR-34a-5p, hsa-miR-199a-3p, hsa-miR-155-5p, hsa-miR-802, hsa-miR-124-3p, hsa-miR-16-5p, hsa-miR-103a-3p, hsa-miR-425-3p, hsa-miR-148b-3p, hsa-miR-616-3p, hsa-miR-505-3p
